Gene list: PMC6825138-41598 2019 52063 MOESM1 ESM.xlsx-8 STRING BP Up-Gene Names 1
Species: Homo sapiens
Database: Enrichr library Rummagene signatures
Study: PMC6825138
Set type: gene sets mined from supplementary tables of open-access papers
Resource: https://rummagene.com/

Labelled up (48):
- ANXA1 (annexin A1)
- HSP90AA1 (heat shock protein 90 alpha family class A member 1)
- HNRNPA1 (heterogeneous nuclear ribonucleoprotein A1)
- PGLYRP1 (peptidoglycan recognition protein 1)
- ACTN4 (actinin alpha 4)
- HPR (haptoglobin-related protein)
- PGK1 (phosphoglycerate kinase 1)
- VCP (valosin containing protein)
- HSP90AA4P (heat shock protein 90 alpha family class A member 4, pseudogene)
- CHI3L1 (chitinase 3 like 1)
- COTL1 (coactosin like F-actin binding protein 1)
- ITGB2 (integrin subunit beta 2)
- SAA2 (serum amyloid A2)
- GAPDH (glyceraldehyde-3-phosphate dehydrogenase)
- VIM (vimentin)
- GPI (glucose-6-phosphate isomerase)
- CYRIB (CYFIP related Rac1 interactor B)
- FN1 (fibronectin 1)
- HMGB1 (high mobility group box 1)
- C4B_2 (complement component 4B (Chido/Rodgers blood group), copy 2)
- MYH10 (myosin heavy chain 10)
- HNRNPK (heterogeneous nuclear ribonucleoprotein K)
- TMSB4X (thymosin beta 4 X-linked)
- SAA1 (serum amyloid A1)
- C4A (complement C4A (Chido/Rodgers blood group))
- HNRNPA2B1 (heterogeneous nuclear ribonucleoprotein A2/B1)
- CAP1 (cyclase associated actin cytoskeleton regulatory protein 1)
- RAC2 (Rac family small GTPase 2)
- HP (haptoglobin)
- UBA1 (ubiquitin like modifier activating enzyme 1)
- ACTN1 (actinin alpha 1)
- PLG (plasminogen)
- C4B (complement C4B (Chido/Rodgers blood group))
- HNRNPA1L3 (heterogeneous nuclear ribonucleoprotein A1 like 3)
- HNRNPA1L2 (heterogeneous nuclear ribonucleoprotein A1 like 2)
- HSPD1 (heat shock protein family D (Hsp60) member 1)
- FERMT3 (FERM domain containing kindlin 3)
- VASP (vasodilator stimulated phosphoprotein)
- MMP9 (matrix metallopeptidase 9)
- HRG (histidine rich glycoprotein)
- S100A8 (S100 calcium binding protein A8)
- PRDX5 (peroxiredoxin 5)
- C1S (complement C1s)
- TXN (thioredoxin)
- CYBB (cytochrome b-245 beta chain)
- VPS35 (VPS35 retromer complex component)
- CORO1A (coronin 1A)
- HMGB2 (high mobility group box 2)
